Organism: Mus musculus
Source: MSigDB 2026.2.Mm, GO biological process

Members (90):
- Adora2b (adenosine A2b receptor)
- Adora3 (adenosine A3 receptor)
- Apold1 (apolipoprotein L domain containing 1)
- Arl8b (ADP-ribosylation factor-like 8B)
- Bloc1s1 (biogenesis of lysosomal organelles complex-1, subunit 1)
- Bloc1s2 (biogenesis of lysosomal organelles complex-1, subunit 2)
- Borcs5 (BLOC-1 related complex subunit 5)
- Borcs6 (BLOC-1 related complex subunit 6)
- Borcs7 (BLOC-1 related complex subunit 7)
- Borcs8 (BLOC-1 related complex subunit 8)
- Btk (Bruton agammaglobulinemia tyrosine kinase)
- Cbl (Cbl proto-oncogene)
- Cd300a (CD300A molecule)
- Cd84 (CD84 antigen)
- Chga (chromogranin A)
- Clnk (cytokine-dependent hematopoietic cell linker)
- Crhr1 (corticotropin releasing hormone receptor 1)
- D6Wsu163e
- Def8 (differentially expressed in FDCP 8)
- Fam98a (family with sequence similarity 98, member A)
- Fcer1a (Fc receptor, IgE, high affinity I, alpha polypeptide)
- Fcer1g (Fc receptor, IgE, high affinity I, gamma polypeptide)
- Fes (Fes proto-oncogene, tyrosine kinase)
- Fgr (FGR proto-oncogene, Src family tyrosine kinase)
- Flcn (folliculin)
- Foxf1 (forkhead box F1)
- Gab2 (growth factor receptor bound protein 2-associated protein 2)
- Gata1 (GATA binding protein 1)
- Gata2 (GATA binding protein 2)
- Gnai1 (G protein subunit alpha i1)
- Gnaq (guanine nucleotide binding protein, alpha q polypeptide)
- Gpr15lg (G protein coupled receptor 15 ligand)
- Grp (gastrin releasing peptide)
- Hdac6 (histone deacetylase 6)
- Hmox1 (heme oxygenase 1)
- Hps6 (HPS6, biogenesis of lysosomal organelles complex 2 subunit 3)
- Ighe (Immunoglobulin heavy constant epsilon)
- Ighm (immunoglobulin heavy constant mu)
- Il13 (interleukin 13)
- Il13ra2 (interleukin 13 receptor, alpha 2)
- Il4 (interleukin 4)
- Il4ra (interleukin 4 receptor, alpha)
- Kif1b (kinesin family member 1B)
- Kif5b (kinesin family member 5B)
- Kit (Kit proto-oncogene receptor tyrosine kinase)
- Klc2 (kinesin light chain 2)
- Kxd1 (KxDL motif containing 1)
- Lamtor1 (late endosomal/lysosomal adaptor, MAPK and MTOR activator 1)
- Lyn (Lyn proto-oncogene, Src family tyrosine kinase)
- Map6 (microtubule-associated protein 6)
- Milr1 (mast cell immunoglobulin like receptor 1)
- Mrgprb1 (MAS-related GPR, member B1)
- Mrgprb2 (MAS-related GPR, member B2)
- Mrgprx2 (MAS-related GPR, member X2)
- Ms4a2 (membrane-spanning 4-domains, subfamily A, member 2)
- Myh9 (myosin, heavy polypeptide 9, non-muscle)
- Ndel1 (nudE neurodevelopment protein 1 like 1)
- Nr4a3 (nuclear receptor subfamily 4, group A, member 3)
- Pdpk1 (3-phosphoinositide dependent protein kinase 1)
- Pip4p1 (phosphatidylinositol-4,5-bisphosphate 4-phosphatase 1)
- Pla2g3 (phospholipase A2, group III)
- Pld2 (phospholipase D2)
- Plekhm1 (pleckstrin homology and RUN domain containing M1)
- Plekhm2 (pleckstrin homology and RUN domain containing M2)
- Rab34 (RAB34, member RAS oncogene family)
- Rab3a (RAB3A, member RAS oncogene family)
- Rab44 (RAB44, member RAS oncogene family)
- Rabgef1 (RAB guanine nucleotide exchange factor (GEF) 1)
- Rac2 (Rac family small GTPase 2)
- Rasgrp1 (RAS guanyl releasing protein 1)
- Rnf167 (ring finger protein 167)
- Scn11a (sodium channel, voltage-gated, type XI, alpha)
- Slc18a2 (solute carrier family 18 (vesicular monoamine), member 2)
- Snap23 (synaptosomal-associated protein 23)
- Snapin (SNAP-associated protein)
- Snx4 (sorting nexin 4)
- Spag9 (sperm associated antigen 9)
- Sphk2 (sphingosine kinase 2)
- Stxbp1 (syntaxin binding protein 1)
- Stxbp2 (syntaxin binding protein 2)
- Syk (spleen tyrosine kinase)
- Sytl4 (synaptotagmin-like 4)
- Tac1 (tachykinin 1)
- Tfeb (transcription factor EB)
- Tmem106b (transmembrane protein 106B)
- Unc13d (unc-13 homolog D)
- Vamp8 (vesicle-associated membrane protein 8)
- Vps33a (VPS33A CORVET/HOPS core subunit)
- Vps33b (vacuolar protein sorting 33B)
- Ywhaz (tyrosine 3-monooxygenase/tryptophan 5-monooxygenase activation protein, zeta polypeptide)

Gene set: GOBP_VACUOLAR_LOCALIZATION
vacuolar localization
Exact source: GO:1990849
